Organism: Drosophila melanogaster
Source: Alliance of Genome Resources curated wild-type expression

Genes expressed here (3):
- dpr1 (defective proboscis extension response 1): (adult stage, in situ reporter) PMID:26598558
- Ir52a (Ionotropic receptor 52a): (adult stage, in situ reporter) PMID:25123314
- pros (prospero): (pupal stage P6, in situ reporter) PMID:10777805; (pupal stage P5, in situ reporter) PMID:10777805

Structure: chemosensory neuron of ventral triple row bristle
Chemosensory neuron innervating a ventral triple row chemosensory bristle.
Identifier: FBbt:00100110
Synonyms: ventral triple row bristle chemosensory neuron
Parent terms: is a gustatory receptor neuron of the wing
